cytosol
Homo sapiens, Harmonizome dataset GO Cellular Component Annotations 2015

The part of the cytoplasm that does not contain organelles but which does contain other particulate matter, such as protein complexes. (Gene Ontology, GO_0005829)

Link: http://amigo.geneontology.org/amigo/term/GO:0005829
Set type: cellular component

Genes (2755):
BNIPL, RND1, GMPR2, SNX33, TXNDC17, GOLGA3, MLXIPL, MARK4, AKT1S1, GDI1, FBP1, CAMK4, SMURF2, ARFGAP3, MOB4, HK2, ARHGAP23, YKT6, CETN2, CDC25A, RPL6, VPS35, TBATA, CNOT4, CENPP,
TIAM1, MAP2K6, CSK, GRIP1, INCENP, FLNB, CHMP4A, PNMT, RPL26L1, RASGRF1, ATG4C, AGBL3, TCAP, CDT1, MSR1, BPNT1, PRKAR1B, EPAS1, LARS1, CCS, AHSA1, EXOSC2, MCL1, NCK1, PARD6G,
DCTN5, PLCB2, ASL, RPS6KA6, KIF4B, MTMR6, RRP1B, PTTG1, SRGAP2, RIC1, RAP1GAP, LDHB, AKR7A3, MAP2K3, TSNAX, MCM7, MCM3AP, N4BP2, PRKCE, ALAD, DUSP23, LPIN2, EIF3K, MAPDA, CUL7,
HAAO, CUBN, WAS, IL18, ECT2, FSCN1, KIF2A, STX1A, EIF3A, RGS4, PLCE1, BMX, ACO1, PHOSPHO1, TRIM62, RAC1, PCNT, DYNLL2, AIP, AKR1C1, PTPN12, SULT2B1, ARHGAP33, TJP2, WWP1,
MYLK, CCR2, CSNK1G2, UPP2, NOS2, TESK1, TAOK1, SET, UFL1, EXOC1, PDE11A, TRAF5, EIF4A1, TUBGCP2, NEDD8, RANGAP1, BLOC1S3, DYNC1I2, ABHD14B, TAB2, ABCD3, TTPA, ACOT7, ADH1A, IGBP1,
PRKN, ATP6V1F, HIF1AN, INPP4B, CDCA8, ARHGAP24, TLE1, CDC16, CASP2, CDK2, MAT2B, YWHAG, HDAC4, RICTOR, KMO, DNAJA1, GEMIN2, NME4, SRP68, MCCC1, PSMD3, GAS2, XPNPEP1, PSMD2, MORC2,
CMPK1, TP53INP2, PDE4B, LSM6, AMDHD1, APOBEC3G, GAPDHS, COPB2, IRAK4, WIPI2, PIK3C3, UBA6, PSTPIP2, GPX4, CNBD2, TNFRSF1A, BBIP1, ARHGAP20, EIF4ENIF1, CDC37, AKR1C3, MTR, UPF1, FGF4, DNAJA4,
TDO2, PCK1, CDK6, PHLPP2, CLIC4, ZBED3, ANAPC7, ENGASE, HTR2A, SHH, RPL37, QPRT, PCBP3, CAPN3, ACOT13, PRKAR1A, PDE3A, WASL, AP2B1, SMAD4, RNF135, WWC1, LSM1, SOS1, RPS8,
NLRC4, AK2, UBR1, RNF41, AARS1, IP6K3, G3BP1, RPL19, PYGL, GNAS, EML1, RPS21, NCS1, PCCA, DDIT4, UPF3B, MAP1A, DNAJA2, CCL3, HSF1, EXOC8, PI4K2B, MOB1B, MYH11, RPL3L,
PFAS, RAPGEF1, NUP37, MTMR1, RPS17, PML, PSMB10, ADD1, INPP5E, RBM8A, SGO1, RPL4, AS3MT, RPS24, ATP6V1H, PBXIP1, CCNB1, RPS13, SMAD7, VAMP3, ARFIP1, USP7, CITED1, SELENBP1, MYO1C,
EDC4, TPK1, AANAT, MAP3K5, RPL18A, LRRFIP1, CLIP1, TRIM39, CDKN2C, PRKAB2, ACTN1, POLR3H, ARFGEF2, BIRC8, DDX20, EVI5, RPL3, PDE2A, KIF2C, SIAH1, BBOX1, HBD, PDZD11, CBY1, AKAP10,
PSEN2, ELOC, NDOR1, APLF, NCK2, RPLP2, ZAP70, PLEK, PARK7, TUBG2, ADSL, ARHGEF3, SHB, ETNK1, PARVA, BCO1, BBS2, UBE2G2, RAP1GDS1, AACS, OVGP1, RPL32, CEP57, PPIP5K2, KEAP1,
ATP6V1D, GYS1, TSC1, PDCD4, CLNS1A, CPAP, RAB24, CA7, GBP1, GMIP, SOCS1, ITPKB, MEN1, ATOX1, TNRC6A, MVD, OCLN, CAB39L, RHOBTB2, NEB, RAP2B, PPFIA4, STX17, RPS6KA2, LMNA,
S100A7, STK11, RUNDC3A, ARPC5, SAT1, OASL, S100A6, ADH1C, PALD1, RPS28, WWC3, NPHP4, RPS6KB1, SPHK2, PRKAR2B, CSNK2A1, PARG, GSTM5, DNMT3L, NOS1, MYBPC2, EXOC2, CLASP1, SMAD1, ENO3,
RPL36, AIFM1, TKFC, RGL1, CDC23, CTH, CHMP4C, NCF2, SSNA1, COPE, SMC2, PSME2, DOCK1, ARHGAP19, CENPC, NT5C1A, SMC3, ARHGAP35, PCBP2, TAFAZZIN, DNAJB4, PDXK, SEC24A, PPP2CB, PSMD5,
ACTR3, PRKACA, RTRAF, NMNAT3, FHL1, RPS23, CNBP, ADH4, ARRB1, ARHGAP25, NEDD1, BTBD3, KIF23, ITGB3BP, SUGT1, MRE11, S100A9, SART1, CUL3, MAPK12, AK5, OGDHL, PPARGC1A, SH2B3, ABHD5,
MTMR7, OFD1, CASP7, XRN1, DNAJC2, NGFR, PSMD10, ERF, CDK1, PRMT1, PKHD1L1, TRIB3, NEK6, PPFIA3, MINK1, ARAP1, LGALS4, NNMT, STK24, CYFIP2, PIP5K1B, PHGDH, ARHGAP18, RAB38, AP5M1,
CPLX2, B9D1, NFKBIA, MVB12A, EXOC6, GMPS, KNTC1, MAPK10, KLC2, LIPE, AP1G1, TUBGCP4, BLOC1S4, GGCT, WDFY1, CGAS, MTHFD1L, ACTR2, YARS1, URM1, DPH5, PSMA8, MT2A, RHOU, PTPN1,
GSTA1, SAV1, CAMK2B, PPP5C, RIPK3, CCT8, NIBAN2, ITPA, RPL28, UBASH3A, CAPN2, TYK2, PSMB11, SPATA33, ARF1, GCLM, UBA52, CARHSP1, NOS1AP, LCMT1, PTPN6, ARPC2, REL, MTMR3, EIF5A,
CEP290, PRKDC, GRB10, FOXO3, CC2D2A, CNOT6L, SRGAP1, OTOG, AFMID, TOPAZ1, AASDHPPT, ULK3, STRADB, PHAX, CRCP, TTBK2, CRABP2, GAMT, DCTN2, ADSS2, HARS1, ERBB4, SNF8, TUBB4A, HEBP1,
RELA, PGD, MTAP, MAP3K7, ACACA, IRF6, IMPDH2, PDE7B, CYTH1, NLRP1, EXOC7, CABP5, PTGES2, RPS27A, TP63, SPTBN4, SAG, DOHH, ARAP3, GSTA3, YWHAZ, MYO6, BIRC3, CDC6, KCNIP3,
PSMA6, LYN, DNAJC6, BTK, IRF3, CTNND1, STAM, UGDH, CISH, RPL38, BID, SIRT5, TPRKB, AHCY, XAF1, RPL21, FDPS, GRB2, DHX9, CEP131, EXOSC4, TUBB4B, LCP1, TPM1, LHPP,
SOCS3, FNTA, PLA2G4F, PSME4, PRKG2, ACOT6, BIRC5, EXOC5, HPGDS, PSMD4, MTMR2, CENPH, PIP5K1A, GALT, PRMT5, HK3, IRS2, NXN, ARHGAP29, DVL2, ACTC1, HABP4, ATG3, TPMT, RHOF,
DCPS, AIF1, TUBA1A, STX1B, NPAS2, FOXO1, RAP1A, ACTA1, USP18, SERPINE2, PCYT1A, RNASEL, CPNE3, AFTPH, PRMT2, RAB1A, MAP1B, PRKACG, RBP4, GEMIN5, PRMT7, SRM, PLEKHG5, GSTM3, SARM1,
CDK14, MTHFD1, KLC1, OPHN1, TBC1D1, CHAF1B, ALDH3B1, MOB1A, ATXN10, NSF, SCOC, RRM2, PRDX4, RPSA, HSPA4L, CEP250, SULT1C4, BLVRB, SMURF1, DCP1B, ANKRD33, ZFP36L1, PTK2B, GABRB2, PSMC2,
ALS2, PCCB, EGLN2, RELB, SRGAP3, RPL31, LSM4, UROC1, CSNK1A1, CRKL, PHACTR1, TANK, SQSTM1, PAXBP1, GRAP, NSFL1C, SULT2A1, DIAPH2, POLR3C, GRAP2, RIGI, MYH9, ARHGAP32, XIAP, PDS5A,
KCTD5, PRKAA1, MAD2L1, AZIN2, NME1, AXIN1, CMBL, STAT1, GC, MAP2K5, OSBPL7, NPHP3, ASS1, ZWINT, PSME3, KLHL3, APOA1, RCC2, PLCB1, CTNNA1, ARHGEF6, SNCA, AP1S3, JOSD2, CHMP5,
ATP6V1C1, PACSIN1, PSMD9, RPGRIP1L, SRP54, PRKG1, HIF1A, PKM, CDA, WIPF1, EXOSC5, CHAT, DCP1A, PSMC6, EEF1G, TYMP, FBXL21P, GSTZ1, PRDX1, MYBPC3, DVL1, GABARAPL2, LIN28A, ARHGEF1, GALK1,
PLEC, ARHGEF9, PYDC1, SPDL1, STAT6, STAR, GABARAPL1, SACK1G, UCK2, PRDX6, EEA1, EZR, RIOX2, WWC2, TRIM8, NBEA, ALDOC, PAN2, BBS1, PRMT6, PRSS55, SMG1, CASC3, AKAP13, GSPT2,
GYG1, POLR2H, SGK1, FAH, CHP1, BBS5, EGLN3, TUB, AGTPBP1, YWHAE, TNNI3, PSIP1, RRM1, GLI2, PDE4C, MATK, CABP4, IRS1, PDE9A, GGPS1, LAMTOR5, MAPKAP1, SHC1, PCP4, PGLS,
SREBF2, PARD6A, NFATC1, ARHGDIB, PI4KB, PACRG, MKKS, ACTN2, SHQ1, DARS1, APC, GLI1, IRF9, CLINT1, HSP90AB1, CEP78, RPL39, DCT, DTX4, MOCOS, STUB1, SYN1, TP53RK, SULT1C2, PPIA,
TRIM32, SHARPIN, OTOF, TRIM68, RASSF10, NUP85, XPO1, PACS1, ST13, EIF4E, NANS, RIMS1, ITCH, ALDH9A1, UBA2, ZFYVE28, DSG3, TRIO, ZNRF1, BORA, BIRC2, GRK2, BBS4, AGO4, GUK1,
QDPR, PPAT, MYL12A, UBE2C, CHMP2B, ARHGEF17, SPRN, UAP1, VPS26A, ARHGEF18, LTA4H, CD28, PGM1, MYL9, USH1G, DNM2, PNPLA2, IGF2BP1, AMPD2, EIF4G2, PRKAB1, ETNK2, TUBGCP5, RPL9, HMGCLL1,
COPZ1, FER, SIRT2, FBLIM1, TJP1, ENO2, MARS2, RNF34, GSK3A, DNAJA3, ARHGEF12, SPTB, NUDT11, ANAPC11, SDCCAG8, SNRPD1, CHKB, BCL2, CALD1, APP, USH1C, PFKM, VAV1, ICA1, POLR3GL,
UROD, PDXP, ERCC6L, CAST, RAP1GAP2, GRK4, DEPDC1B, RHOBTB1, PPARG, ARHGAP10, FGD3, CDKN2D, QARS, EIF3J, DHTKD1, WAPL, ELAC1, HBG2, ITSN1, AP1M2, SMC1A, CEP135, AGBL1, KPNA4, COPB1,
RACK1, TPI1, SMYD2, ALDH1A3, CHUK, NDE1, EIF2S2, CIDEC, CTU1, HSPA4, DICER1, SH2B2, ARHGEF16, DCK, PIK3R2, GSTA2, DSN1, FYB1, FBXO7, NUP214, ADI1, ENOX2, ADK, SHC3, ARCN1,
PTS, TNNT3, RFFL, CBL, NUDT15, CENPK, HBG1, PHKG1, VRK1, CNOT6, SCLT1, BEX3, SULT1A1, TRIM37, DOCK6, RHEB, CENPN, ARG1, INPPL1, INPP1, EGLN1, TPM2, ATP6V1G2, TUBGCP6, TAB1,
PEX19, RNPS1, EIF4H, CAPN10, AKR7A2, RANBP2, NCAPH, MYL6, IFI35, UNC45B, CUL5, ARHGDIG, ALOX5, TNFAIP3, APBB1IP, HSPA14, STX4, CHEK1, RHOD, RPS6KA1, TMEM216, TOM1, CACNB3, RPL10A, EIF4A2,
UFD1, ABR, CEP89, GSTP1, CDC26, ARAP2, ALOX12B, PYGM, TGFBR2, FANCC, REST, CTNNBIP1, MVB12B, EIF3I, SCPEP1, TXLNG, RACGAP1, IRF5, MAP2K1, RPS15A, FBXL3, SERPINB6, ARHGEF10, SHMT1, RIC8B,
IP6K1, CUL2, PDCD11, CNOT8, BAG6, NAPRT, MAP3K14, PDE1A, NEK2, STIL, DHFR, USP34, EPB41L1, STYX, ARHGAP1, LNPEP, EEF1D, HPD, CHN1, PGAM1, MCF2, ATP6V1E2, HDAC5, AMOTL2, DPH7,
ACSS2, ABHD10, OSTM1, CNDP2, EXOSC6, RPS3, ODF2, RAB3B, DOCK11, UBXN2B, EXO5, MYD88, BUB3, ANXA7, IRAK2, DAPP1, FGD1, PHKA2, CASP3, ALDOB, PSMB4, YES1, NEK9, DDIT3, CIDEB,
RPL10, FKBP1A, NOL3, ARHGAP6, RPL37A, STXBP3, NGEF, BNIP2, CASP1, CUX1, TAGAP, AXIN2, RPL5, MAP3K1, SNRPG, STXBP1, AKR1D1, NRDC, RPS4X, SOS2, RPL7, CDK4, CDK5RAP2, AIM2, HERC4,
CRABP1, FRAT1, ESPL1, SH3KBP1, UBB, GBE1, SLBP, CA13, CHAC1, ARHGAP12, VAV3, NEFL, PIP4K2A, CCNE2, KIF11, NSL1, RHOB, CAPRIN1, ROCK1, MFN2, DDX41, SOCS2, BAX, TNNC2, ARHGAP4,
PRKCI, CDO1, PSMB8, PDC, PFKFB1, PHKG2, POLR3B, PSMD6, CAMK2N2, RAD21, NLRP4, RPS6, PSMD7, EVL, THRSP, ZFAT, TACSTD2, PREX1, IKBKB, ASAP1, MTOR, INPP5K, ALOX15, ITFG2, MYL1,
B9D2, TNK1, PFKL, HMBS, S100A16, FPGS, KRAS, DUSP7, SYDE1, PSMB6, CENPM, PSMC5, MAPKAPK3, RHOA, VASP, RGS13, EXOSC8, PPA1, PFKP, TAB3, SOD1, POLR2K, RAB11FIP3, SNUPN, MOAP1,
RANBP10, PSAT1, MIB1, MAP1S, RHOC, PARD3, RGP1, AMPD1, GLMP, DFFB, SKA1, ORC1, AP1S2, TRAF7, BUB1B, PDX1, TP53INP1, ENO1, TSC2, FBP2, POLR3K, IDI1, LATS2, AKAP9, NUDT3,
PAK2, MTRR, SMAD3, PLA2G2F, GSS, OCRL, ATP6V1C2, GAPDH, MICALL2, NFE2L2, HSD17B1, NOSIP, WARS1, MYLK3, DPP9, CAB39, EXOSC7, PFKFB2, TGS1, ADH6, GBA3, IL26, PSMB7, PKLR, GNAI2,
AP1S1, MYC, BAAT, PNPO, PSMB3, ITGB1BP1, PHLPP1, RPL35A, UBA1, PLCD1, DDC, LSG1, NISCH, CCNA1, THRA, IGF2BP3, PSPH, ATG7, BRK1, PDE5A, PMM2, LIMS2, CENPL, SOX2, PAICS,
RPL12, PANK1, SYT6, ADH7, KIF26A, SNRPF, NLK, TRIM31, KPNA3, PPEF1, JAK3, CASP9, GCHFR, GJB6, ATP6V1B2, CAPZA2, CLTA, ISYNA1, ALMS1, FARSB, HPRT1, PIK3R4, PPP2R1A, MOV10, PMAIP1,
CABLES1, ATAT1, FMNL1, RAP1B, IST1, KCNA1, TNRC6C, VPS29, IDO1, GIPC1, UBE2N, TBC1D17, PPM1F, PTEN, ANXA9, SPHK1, AVP, MAP3K12, SULT4A1, NXF1, FTH1, XRCC5, DDHD2, NUDT10, DGUOK,
UCHL1, MCF2L, ARHGEF11, MTHFR, RPL24, ATP6V1A, MYH3, RNF25, AIMP1, EEF1B2, HGS, MTM1, USO1, VCL, CAPNS1, DOK2, ABI2, RNF146, GPD1L, SH3GL2, BEST1, SH2B1, KPNA5, SRP14, KYNU,
NFKBIE, CD151, FASN, ANKRD2, KPNA2, GSTM2, VAMP1, AGBL2, BBS9, ELMO2, SMAD2, PLEKHA5, AHCYL1, RPL13A, GAB2, PNP, NFS1, ACTB, SCLY, MYH6, SPTAN1, COG2, AMOTL1, EIF4EBP1, MTMR14,
GPX1, ABCD2, IMPA2, RPS9, GSTO1, HYAL2, RPS3A, FARP1, PIP5K1C, TNNI2, JUP, CDC25B, PINK1, MMP3, YWHAH, MMADHC, PEX6, ARPC3, MMACHC, PLIN5, STARD8, NADK, PLBD1, CHMP7, EPHB6,
FLNA, FGFR1, PIK3CB, CRYAB, GLS, PLA2G4E, GCKR, NFKB1, NT5C3A, PPM1A, UCK1, G6PD, KIF4A, ARHGAP36, PRTN3, AURKB, ARL6IP1, EIF5, CTBP1, MIS12, CCNB2, THTPA, PRKCH, PDE7A, AIFM2,
DUSP6, SPTBN2, SRP9, ULK2, METAP1, HMGCS1, CASK, IKBKE, CSNK1D, VTA1, SERPINB8, SMAD5, AP2A1, LSM2, ASMT, PMM1, FABP1, PPM1B, TRIM38, AMPD3, SNX27, CENPU, GFPT2, KPNA7, PSMD11,
MKNK1, PIK3C2G, ARHGEF25, LARS2, RPL14, C1QBP, GDI2, NUP107, CAPZA1, TPM4, ANO7, TTN, AIMP2, COX19, TOLLIP, HSP90AA1, CARD11, ROCK2, PYCARD, TOP2B, AMBRA1, BCL2L11, TARS1, ABCA12, DVL3,
CPLX3, ABL2, RPL11, CARMIL1, MAP2K2, DLC1, STAC, MKS1, LPIN1, RAC2, CNOT7, AKR1C4, CHMP1B, MIEN1, MYO7A, HAUS2, CEP63, EIF4G1, ACMSD, NCKIPSD, NRP1, HSPD1, GSR, TSC22D3, BLMH,
IFIT2, PHKB, NTRK2, RPL15, FAHD1, TRAF2, NFU1, EIF5A2, DYNC1H1, PDE3B, CCT5, PSMA7, NCDN, HOMER3, PSMA3, ADA, CDKN2A, FYN, GTPBP1, FNDC3A, HIF3A, CA1, RPL34, MAPK3, RAP2A,
MAT1A, STAT2, NOTCH4, PRKAR2A, VARS2, UBQLN4, KIF18A, PDLIM5, ACTG1, PSMA1, RPS25, SPRY2, DPH2, VCP, DCX, MAPKAPK2, HDAC8, CAMP, PRKAG1, CLASP2, RPS4Y1, SNRPD3, C2CD2, KIF3C, NT5C,
GYS2, KAT5, WDR1, CENPT, DOCK4, CA3, FABP3, NCAPD2, UPF3A, RAP2C, GSTO2, AP5S1, PGAM2, DPH3, UBA3, CARS2, RABGAP1, SFRP1, ASPSCR1, BRPF3, GALE, NAMPT, CILK1, NT5C2, DENND4C,
PPFIA1, RILPL1, TUBGCP3, AHCYL2, ACY1, PGPEP1, BCL10, PSMB1, DNM1L, SNX3, PAPSS1, NUP42, PRKACB, STEAP2, CDKN2B, HSF2BP, PTGIR, PPFIA2, SFI1, AP2A2, LSM5, SMAD6, EIF2S3, RAB3A, PSMB9,
DCTD, RBP2, NUP133, VAMP8, FXN, ZBP1, NUP88, RPE, PSMA2, SPRY1, SNAP25, VPS4B, SFN, KHK, EPRS1, CDKN1A, COG5, PPP1CC, SKP2, EEF2, NADSYN1, AAGAB, GPI, PDE10A, HSPA1L,
ANAPC10, ZBTB16, SHC2, HSP90B1, SLC12A3, GPT, PHKA1, PAK1, MDM2, HECW1, NCALD, DPYSL3, CAT, TMOD1, GNAZ, RGS3, SAMSN1, PANK2, AKT2, CCT2, GSTM1, MAP2K7, GCH1, DPH6, FAM13A,
TKT, DEPDC5, XRCC6, SLC7A5, HAL, CEP152, TRIP4, CBR1, KLHL12, CDK5, TP53, MAPK1, LYST, LYPLAL1, SPG11, ARHGAP39, TRAF3, HNRNPC, TTC8, IL37, RAB11A, ALOX15B, CDCA3, FZR1, NUDT4,
ILDR1, TSN, ITK, TGM2, CNOT3, EIF3D, PSMC1, TYMS, RHOT2, AGBL5, KIF5A, CAMKK1, RHOV, PLCG1, TPH1, DNAJB8, RPL22, PSMF1, OSBPL6, AFDN, SEC24C, CEP72, EEF1E1, RPS20, RIPK1,
GSTT1, TP73, SMG9, RAF1, ARPC1A, PLA2G4C, CSNK2B, DENND1B, CENPE, UBE2Q1, POLR3D, SPC25, RPL7A, EIF3H, CHPF, EIF3C, TRIM22, ARHGDIA, CAVIN1, WASF2, KRTAP6-1, CEP70, NMT2, ARHGEF2, RPL36A,
MYO9A, HDAC6, NUDT18, HDC, KIF2B, FARSA, TARBP2, FLAD1, NFATC3, DYNC1I1, WDTC1, RPS29, PRDX5, MEFV, DHX36, NHLRC1, PIK3AP1, DCTN1, TSPOAP1, ALDOA, TK1, IPO8, SERPINB9, LDLRAP1, STARD10,
IL1A, RPL27A, DTYMK, FABP6, ABL1, RALGDS, STK3, FGR, DCTN3, SYK, SNRPD2, CEP43, KNL1, PRKCZ, OAS3, RBX1, GEMIN4, MAPK8, OGT, MAPT, NPM1, ARHGAP9, MID1IP1, UBA5, RASA4,
CRK, PARN, GPD1, CAVIN2, KCNAB1, NTAQ1, AOX1, RPL35, C2CD3, CHMP6, HMOX1, VPS36, TNPO1, RPL13, PPP3R1, CDCA5, EEF1A1, PRKCD, CA2, RPIA, UBE2A, SPR, KRT5, PDE4A, PDE1C,
EPS15, DNAJB6, GPX2, MTHFD2, BHMT, TIAM2, PPP2R5D, NUF2, AGBL4, TUBA4A, FLNC, AHNAK, MYBPC1, HSPB1, CCT6A, KIF3A, DDX6, AGO3, FKBP4, DCP2, FMN2, ACTR1B, SH3D19, NUP43, CCN2,
EIF2B3, IKBKG, BCL2L2, NT5DC3, MYO9B, GSK3B, CALB1, PLCB4, IRS4, DHPS, SEC13, EIF2AK2, EIF3E, PLCB3, MAP1LC3B, BMF, MYB, CHN2, PRKCG, BCL2L1, SEC31A, VPS25, NUTF2, SULT1A2, PLCG2,
RPL41, TNNC1, EXOSC3, MAGOH, DNAJB5, PELI3, ABCD1, NFATC4, SYNC, GMNN, HGD, FTL, NLRP3, RPS27, AK8, GIMAP4, WIPF2, RILPL2, PELI1, FGD2, DPH1, TNFSF13, WWOX, BCAR1, POLR3G,
KIF15, EIF2B4, NPL, CCND1, ATG4D, SEC16A, UROS, RASSF9, RPLP1, OSBPL5, HBB, DAO, CAMK2G, USP9X, DIXDC1, PDCD6IP, ZWILCH, EDC3, RPL18, CRMP1, NAPA, OGDH, CACNB4, VIM, CKAP5,
MVK, DUSP16, EIF1AX, RPS6KA3, VARS1, BCL2L15, MAP3K8, APRT, FHIT, PPCDC, KIF24, TNNI1, APPL1, AKT1, STAT5A, PSME1, IDH1, SNRPB, BAG3, CKM, TRAF6, SPINK5, DEPDC7, IFIH1, DIAPH3,
RANBP9, KIF22, MGLL, ETF1, PABPC1, CDC25C, PTPN11, LARP4B, PDE4D, UPF2, PFKFB3, RAB8A, SMG6, MTMR4, TOM1L1, CNOT9, ACY3, CRYL1, SCNN1A, POLR1C, AGO2, NAE1, FAF1, MAPK14, ILK,
PGM5, MKLN1, IRF4, RASGRP1, ATG4A, SREBF1, NCF1, NFKBIB, HBE1, PTPN7, PSTPIP1, AJUBA, TBK1, STAM2, AMD1, TAX1BP1, UBE2M, NEDD4L, ADSS1, SPIRE2, PRXL2B, TLN1, AMER1, CASP6, AK7,
DNAJB1, UBE2D1, GRHPR, CPLX1, LANCL2, HERC5, PDE1B, PLIN2, WASHC5, NAT2, RASA1, ARIH1, CFAP298, MAP3K3, RARS1, PACSIN2, GARS1, NOD2, AMOT, PLA2G4A, MECP2, RPL23A, PPCS, GZMB, IRF1,
OAZ2, ISCU, AP1B1, YAP1, ZFP36, PLA2G6, POLR1D, EIF2B5, MTHFD2L, RHOQ, CENPO, NFKB2, PCTP, ALDH3A1, SIKE1, AP2S1, AGO1, NR1I3, MAPK7, CALR, DCC, S100A8, WDR77, MOCS3, PPP2CA,
ACIN1, ARRB2, GAB1, UNC119, STARD5, FERMT1, THY1, POLR2E, PIP4K2B, SYNJ2, MTPN, IDO2, VAMP2, PGM3, RAPGEF4, LZTFL1, ITPK1, KALRN, YWHAQ, ARHGAP26, COPA, HMGA1, POMP, GRB7, ATIC,
NMT1, BCL2L14, CHML, DOK1, PRKRA, RAB6A, EPHB2, GIT1, ANKRA2, IL1B, LCK, DES, CCDC88A, CMPK2, TNKS2, ARFGAP1, GFAP, ACP5, MAPRE1, ARHGAP15, NUP160, DCTN4, POLR3A, PDE8A, MYO10,
CHMP4B, GSTM4, ATP6V1B1, PLAAT3, NOTCH3, TALDO1, RPS7, FLT3, SH3RF1, DOCK9, PREPL, MX1, ARHGAP11A, SPG21, FERMT2, EPHB3, STK4, ARHGAP17, PRMT8, CEP83, DPP7, DST, HTRA1, WDR44, RLBP1,
AKAP7, ARHGAP8, PC, TRIM5, CKB, ASNS, OPLAH, NDRG4, PAIP1, FTCD, SUFU, PPP1R15A, SH3BGR, INPP4A, COMT, IPPK, CERT1, ARHGAP11B, COP1, CDKN1B, GGH, PATL1, PLCH1, EPHX2, PSMA5,
PAH, PTGES3, TCP10L3, NAT1, SGO2, SNX15, FRAT2, PIK3C2B, PSMB5, AREL1, SNRPE, CNOT11, GYG2, UBAP1, GMPR, BRAF, SPTA1, HRAS, EIF3F, RUSC2, TXN, ANAPC4, ACTR1A, IMPA1, STMN1,
SMG7, SRP72, PSMD1, LRRK2, FGD4, MAT2A, CCT7, RASA4B, FGFR1OP2, IQCB1, PKMYT1, ACACB, GNAT1, CBR3, JAK2, SKP1, PRDX2, HTRA2, EXOSC1, BICD1, DPYSL4, NCF4, POLR2L, CAMK2D, KHSRP,
DNAJB2, MALT1, KCNJ11, SORBS1, XDH, CRYZL1, BCR, RFK, ARHGEF28, ACLY, KPNB1, CNTRL, RPS18, ME1, INPP5B, DPYD, EIF3B, GOLPH3, CTNNAL1, TNKS, CCT4, MAP1LC3C, ANKRD1, PIK3R1, FGF1,
CENPQ, STK26, HSPB2, ODC1, SAE1, GRB14, PUM1, NFATC2, CDK5R1, NR3C1, AKAP1, PI4KA, SEC24B, THEM4, OTUD5, PDE8B, PFN1, RAB5A, UNC13B, IDI2, DYNC1LI2, KRT14, NCBP1, PSMB2, EIF5B,
CEP162, RPL29, NFKBIL1, PFDN4, DMD, C16orf89, PPP3CA, JUN, VAV2, PGM2L1, PDPK1, MDH1, GEMIN6, AP2M1, KARS1, MYL6B, HERC6, DHCR24, CFLAR, PLCD3, LYPLA1, ATP6V1G3, ALKBH8, LCN2, ACTG2,
PLSCR1, IRF2, ARFGEF1, DGKA, HNRNPD, HSPA2, PIK3CD, STARD13, ARHGAP5, CYCS, BLOC1S6, KIF3B, UBE3A, DTNBP1, RAB3IP, CLTC, ARF4, PAFAH1B3, SDCBP, PCM1, ARHGAP44, PSMD13, CAPZB, STAT5B, ULK1,
MYL4, PRTFDC1, DLG1, PIKFYVE, CENPF, AURKA, GCK, TUBG1, HSPA6, AKAP5, IARS2, WIPI1, MX2, PAK3, RAC3, SRRM1, GOT1, PPP3CB, LMOD1, INPP5D, LIMS1, SRXN1, SLC2A1, MYH8, CHKA,
MCCC2, NDRG2, KCNIP4, ELAVL1, FBF1, GBP2, ALDH1A1, DMTN, PPP1R3C, ALYREF, UBL4A, HSD17B14, PTRH2, PLIN1, DYNC2H1, GNPNAT1, PPP2R5B, POU5F1, RPS2, TPM3, MAPK11, CDC27, RPTOR, DMPK, MAD1L1,
STAG2, TRIM56, PLA2G4D, NCKAP1L, VHL, TRADD, PDE6D, MEF2C, NEU2, NUDT1, LSM7, NINL, PPIP5K1, UBXN2A, RPS19, PPP3CC, BCAT1, BBS7, PI4K2A, EIF2S1, EXOC3, PHPT1, DPYSL2, SRI, ABI1,
CNOT10, SMG5, UBE2D3, KCTD7, PSMC3, GLI3, IRAK1, UBE2E1, MAP3K2, PEX5L, HERC1, DAAM1, KLHDC3, CENPA, ECHDC1, RAPGEF2, RALBP1, CABP1, SYNJ1, EIF2B1, OSBPL3, NCKAP1, FADD, GET4, FES,
RERG, ARHGAP22, SAR1B, ATG13, RBP1, BANF1, SMS, DENND1C, SEC24D, RAN, UGP2, IDE, PXN, HTT, AQP11, TEPSIN, EIF3G, MLST8, CTNNB1, SERF2, MIDN, TEC, RPL8, GFPT1, CEP41,
TREX1, RSU1, HSPA8, TIRAP, TRIM24, UBA7, ISG15, TNFRSF25, CTPS2, TH, ADCY10, STAT3, PRPS1, RASGRP2, PSRC1, XRCC4, ALOX12, TAT, GDA, WDR45B, PRDX3, TXNIP, IARS1, CLU, FARP2,
EPHB1, MYO5A, GABARAP, PEX7, ARHGAP45, PTK2, DAXX, HK1, EXOSC9, PIK3C2A, RAB3C, ADH1B, ENAH, DTX1, AKR1B1, UNC119B, FBXO5, BAIAP2, CDC20, TIGAR, MUC13, IL22RA2, IRF7, APAF1, NPHP1,
PPP2R2A, NUDT5, SNX17, CARD19, GJA1, TCP1, KPNA1, NANP, ARHGAP30, MPI, RSPH1, PPT1, TRIP10, PLCZ1, NDN, EIF4B, TRIM26, BAD, KYAT1, AKR1A1, ALDH1A2, UBE2L6, IFI16, MAPK13, RAPGEF6,
PLK1, PIK3CG, NLRC5, HSPH1, TICAM1, OGA, NOD1, NUCB2, FABP5, NLRP5, DFFA, OAZ1, EIF4G3, PSMC4, PRKAG3, MID1, GSN, BCAP31, ARL6, MAPK9, NDC80, USP8, BACH1, PRKAG2, BUB1,
CEP97, S100A12, RHOG, PAPSS2, JAK1, CNOT1, IREB2, ENOPH1, CADPS, SRP19, ELMO1, GIMAP8, FOS, ELOB, DUSP3, CYLD, CLOCK, SLC2A4, RASAL1, PLK4, MGRN1, EXOC4, PRKD1, PSMD12, FKBP6,
HPGD, SPC24, POLR2F, SIPA1, DIABLO, RPS5, RPL26, CCND2, OPTN, NPEPPS, ATXN3, WIPF3, DYNLL1, EIF4E3, KCNAB2, PPP6C, RBM38, KLHL14, A2M, COPG2, NOS3, PDS5B, SNX1, SPTBN5, ANK1,
SARS1, PAN3, PPP1CA, AP1M1, GRIP2, HCK, PEX1, IFIT1, GLRX, NDEL1, GK, CNOT12, ACSBG2, PSMD8, NIPSNAP3A, TRIM34, PDCD10, PGK1, PSMA4, CCT3, MAP2K4, CTPS1, CCP110, APOA2, FKBP1B,
PRKAA2, DCTPP1, RPS11, CLC, MAP3K7CL, RPS10, AK1, SIAH2, ATG4B, SMG8, ITPKC, CDC42, LDHA, MYL2, RNF115, SMOX, BLNK, HSH2D, PAFAH1B2, ALDH7A1, TCTN1, FAM13B, DCTN6, UMPS, UCHL5,
VPS26B, IRF8, BAIAP2L1, USP19, DGKQ, WWTR1, NUDC, FAS, BTRC, CSNK2A2, ZMYM2, RHOT1, SLC6A4, CH25H, MOCS2, WDR45, SGSM3, DAB1, CHMP2A, PLEKHG2, RPS15, CASP10, SORBS3, ID2, NBR1,
PRKCA, GEMIN8, LATS1, CBLB, TPH2, GNE, EPHB4, HIKESHI, YWHAB, ACOT1, NCBP2, AGL, UBC, BHMT2, GEMIN7, RAB14, PRMT3, STAG1, DOCK2, PEX3, DIS3, CEP76, CNOT2, CEP164, GCLC,
COQ8B, NET1, PIK3R3, DBNL, CENPI, GAD2, ARHGAP31, FBXW11, ITPKA, LSM3, UPB1, MYH2, PIK3CA, ANAPC5, SEC23A, CCNE1, KIDINS220, VPS4A, LCP2, PGM2, MYL3, GLUL, IFIT3, COPG1, RHOJ,
NUBP1, XPO5, ACTN3, KIF17, SH2D2A, BAG4, CASP8, MAP1LC3B2, ZNF106, DYNC2LI1, TXNRD1, TNNT2, IMPDH1, NHERF4, ATP6V1E1, CPTP, RPS14, RB1CC1, SPTBN1, SKA2, PRICKLE1, PARD6B, PRKCQ, APOB, IGF2BP2,
BAK1, RGS7, TRIM25, NPLOC4, DSG1, CYTH3, SGK2, CYS1, MAF1, PRKCB, AHCTF1, STRAP, PIK3R5, GART, UPP1, METAP2, PARP9, RIPK2, FOXO4, CRYZ, EIF4E2, ANAPC1, GAPVD1, SRC, CARS1,
DOCK8, TRIM21, CAD, DPYSL5, ATP6V1G1, PIK3R6, TNIP2, FBXO2, MARS1, HDAC1, CTSH, CUL1, KIFAP3, CAPN1, BCL2L10, RPH3A, RASGRF2, MOCS1, S100A13, ADA2, ERAP1, HLCS, NCAPG, RPL23, SPAG9,
BLVRA, CHM, PARVB, NQO1, FRMPD1, ZW10, NEDD4, AZIN1, ANK2, PELI2, HKDC1, RPL27, CAMK2A, ACTA2, ARHGEF7, NUP98, OAS1, INMT, OAZ3, GPSM1, NME3, TFAM, CARM1, POLR3F, MYL12B,
SEH1L, MRI1, ANAPC2, RHOH, INPP5J, TNRC6B, SMAD9, OBSCN, DPYS, SYDE2, NUMA1, PMVK, TPP2, GPCPD1, PCBD1, ACOT12, PPP1R1B, CTNNA2, NOTCH1, RPL30, EIF4A3, SMC4, FOSL1, NARS1, SKAP2,
PAFAH1B1, NDRG1, ANPEP, TUBB, VPS28, UBE2D2, BLOC1S1, DACT1, SULT1B1, SULT1E1, RGS2, AKR1B10, EHHADH, KLHL2, RPLP0, LIMK1, STXBP2, STRADA, OAS2, RPS12, GIMAP6, EIF2B2, PFKFB4, PSMD14, MAPK8IP1,
TNNT1, MAP1LC3A, GSTA4, RPS16, ATP7A
